Organism: Homo sapiens
Source: miEAA, miRPathDB GO Biological process mature

microRNAs (1):
- hsa-miR-6740-5p

microRNA set: negative regulation of mononuclear cell migration
